# intra-Golgi vesicle-mediated transport

Organism: Xenopus laevis
Source: Gene Ontology annotations
Aspect: biological process
Evidence codes: IEA electronic annotation

The directed movement of substances within the Golgi, mediated by small transport vesicles. These either fuse with the cis-Golgi or with each other to form the membrane stacks known as the cis-Golgi reticulum (network).

Genes annotated directly: acts upstream of or within, IEA (6):
- cog5.L (component of oligomeric golgi complex 5 L homeolog)
- cux1.S (cut like homeobox 1 S homeolog)
- cog6.L (component of oligomeric golgi complex 6 L homeolog)
- cux1.L (cut like homeobox 1 L homeolog)
- cog1.S (component of oligomeric golgi complex 1 S homeolog)
- cog6.S (component of oligomeric golgi complex 6 S homeolog)

Identifier: GO:0006891
Synonyms: intra-Golgi transport
Parent terms: is a Golgi vesicle transport
